# Slc39a10

Organism: Mus musculus
Source: miEAA, NPInter mature

microRNAs (4):
mmu-miR-467e-3p mmu-miR-467h mmu-miR-674-3p mmu-miR-713
